LNX1 (Homo sapiens): relations recorded in curated interaction databases

LNX1 interacts with A2M (IntAct) [PMID 32814053]; ABCA1 (BioGRID) [PMID 22889411]; ABCB1 (BioGRID) [PMID 22889411]; ABI2 (IntAct/BioGRID) [PMID 32296183]; ABR (BioGRID) [PMID 22889411]; ACAT2 (IntAct/BioGRID) [PMID 25416956, 31515488]; ACTN1 (IntAct/BioGRID) [PMID 32296183]; ACTN3 (IntAct/BioGRID) [PMID 32296183]; ACTN4 (IntAct/BioGRID) [PMID 32296183]; ACY3 (IntAct/BioGRID) [PMID 25416956]; ADAMTSL4 (IntAct/BioGRID) [PMID 32296183]; ADRA1D (BioGRID) [PMID 22889411]; AGMAT (BioGRID) [PMID 29121065]; AGTRAP (IntAct/BioGRID) [PMID 25416956, 32296183]; AIDA (IntAct/BioGRID) [PMID 25416956, 30886144]; AIMP2 (IntAct/BioGRID/HPRD) [PMID 16189514, 25416956, 29892012, 32296183]; AKAP13 (BioGRID) [PMID 29121065]; AKIRIN2 (IntAct/BioGRID/HPRD) [PMID 16189514]; ALDOC (IntAct/BioGRID) [PMID 25416956, 32296183]; ALKBH3 (IntAct/BioGRID) [PMID 25416956]; AMMECR1L (BioGRID) [PMID 22087225]; ANKS1A (BioGRID) [PMID 32296183]; AP1M1 (IntAct/BioGRID) [PMID 32296183]; AP2A1 (BioGRID) [PMID 29121065]; AP2M1 (BioGRID) [PMID 29121065].
LNX1 interacts with APIP (IntAct/BioGRID/HPRD) [PMID 16189514, 25416956, 29892012, 32296183]; APOL4 (IntAct/BioGRID) [PMID 25416956]; APP (BioGRID) [PMID 21244100, 21832049]; ARF3 (IntAct/BioGRID) [PMID 32296183]; ARFIP2 (IntAct/BioGRID) [PMID 32296183]; ARHGAP6 (BioGRID) [PMID 22889411]; ARHGEF16 (BioGRID) [PMID 22889411]; ARVCF (BioGRID) [PMID 22889411]; ATPAF2 (IntAct/BioGRID) [PMID 25416956, 25910212, 32296183]; ATRIP (IntAct/BioGRID) [PMID 25416956]; ATXN1 (IntAct) [PMID 32814053]; AURKB (BioGRID) [PMID 22087225]; AURKC (BioGRID) [PMID 22087225]; AXIN2 (IntAct/BioGRID) [PMID 32296183]; BCR (BioGRID) [PMID 22889411]; BEND7 (IntAct/BioGRID) [PMID 32296183]; BICD2 (IntAct/BioGRID) [PMID 32296183]; BIRC2 (IntAct/BioGRID) [PMID 32296183]; BLVRA (IntAct/BioGRID) [PMID 25416956, 29892012, 31515488]; BLZF1 (IntAct/BioGRID) [PMID 32296183]; BORCS6 (IntAct/BioGRID) [PMID 32296183]; BPIFA1 (BioGRID) [PMID 22889411]; BTBD1 (IntAct/BioGRID) [PMID 32296183]; C10orf88 (IntAct/BioGRID) [PMID 32296183]; C1QTNF1 (IntAct/BioGRID) [PMID 25416956, 32296183].
LNX1 interacts with CA8 (IntAct/BioGRID) [PMID 25416956, 25910212]; CABP5 (IntAct/BioGRID) [PMID 32296183]; CADPS (BioGRID) [PMID 32296183]; CALCOCO2 (IntAct/BioGRID/HPRD) [PMID 16189514, 29892012]; CAMK2N2 (BioGRID) [PMID 22087225]; CARD9 (IntAct/BioGRID) [PMID 32296183]; CASP6 (IntAct/BioGRID) [PMID 32296183]; CATSPERD (IntAct/BioGRID) [PMID 25416956]; CBX1 (IntAct/BioGRID) [PMID 32296183]; CBY1 (IntAct/BioGRID) [PMID 32296183]; CBY2 (IntAct/BioGRID) [PMID 27107012, 32296183]; CCBE1 (IntAct/BioGRID) [PMID 32296183]; CCDC102B (IntAct/BioGRID) [PMID 25416956, 29892012]; CCDC33 (BioGRID) [PMID 32296183]; CCDC85B (IntAct/BioGRID/HPRD) [PMID 16189514]; CCDC88B (IntAct/BioGRID) [PMID 32296183]; CCDC91 (IntAct/BioGRID) [PMID 32296183]; CCNDBP1 (IntAct/BioGRID) [PMID 32296183]; CD8A (BioGRID) [PMID 22045731]; CDA (IntAct/BioGRID) [PMID 25416956, 25910212, 32296183]; CDC42EP4 (BioGRID) [PMID 22889411]; CDIPT (IntAct/BioGRID) [PMID 32296183]; CDK13 (BioGRID) [PMID 29121065]; CDKN2D (IntAct/BioGRID) [PMID 32296183]; CEP70 (IntAct/BioGRID) [PMID 32296183].
LNX1 interacts with CEP72 (IntAct/BioGRID/HPRD) [PMID 16189514, 29892012, 31515488, 32296183]; CEP76 (IntAct/BioGRID) [PMID 32296183]; CEP85 (IntAct/BioGRID) [PMID 32296183]; CGN (BioGRID) [PMID 22889411]; CHD2 (BioGRID) [PMID 29121065]; CIB3 (IntAct/BioGRID) [PMID 25416956]; CIRBP (IntAct/BioGRID) [PMID 25416956]; CIT (BioGRID) [PMID 29121065]; CITED1 (BioGRID) [PMID 22889411]; CLDN1 (BioGRID) [PMID 22889411]; CLDN17 (BioGRID) [PMID 22889411]; CLDN2 (BioGRID) [PMID 22889411]; CLK1 (IntAct/BioGRID) [PMID 32296183]; CLK2 (IntAct/BioGRID) [PMID 25416956, 29892012, 31515488, 32296183]; CLK3 (IntAct/BioGRID) [PMID 32296183]; CLK4 (BioGRID) [PMID 29121065]; CMSS1 (BioGRID) [PMID 29121065]; CMTM5 (IntAct/BioGRID) [PMID 32296183]; COIL (IntAct/BioGRID/HPRD) [PMID 16713569]; COPA (BioGRID) [PMID 29121065]; CPNE2 (IntAct/BioGRID) [PMID 25416956]; CPSF7 (IntAct/BioGRID) [PMID 32296183]; CRACR2B (IntAct/BioGRID) [PMID 32296183]; CRX (IntAct/BioGRID) [PMID 32296183]; CSNK1D (BioGRID) [PMID 29121065].
LNX1 interacts with CTBP1 (IntAct/BioGRID) [PMID 24722188]; CTNND2 (BioGRID) [PMID 22889411]; CTSO (BioGRID) [PMID 22889411]; CUTC (IntAct/BioGRID/HPRD) [PMID 16189514, 29892012, 31515488]; CXADR (BioGRID/HPRD) [PMID 12468544, 22889411]; CYSLTR2 (IntAct/BioGRID) [PMID 32296183]; CYSRT1 (IntAct/BioGRID) [PMID 32296183]; DAB1 (IntAct/BioGRID) [PMID 25416956, 29892012, 31515488]; DAPK1 (BioGRID) [PMID 22087225]; DCTD (IntAct/BioGRID/HPRD) [PMID 16189514, 29892012]; DCTPP1 (IntAct/BioGRID) [PMID 32296183]; DCUN1D5 (IntAct/BioGRID) [PMID 25416956]; DDIT3 (IntAct/BioGRID) [PMID 32296183]; DDX17 (IntAct/BioGRID/HPRD) [PMID 16189514, 32296183]; DENND1B (IntAct/BioGRID) [PMID 32296183]; DEPTOR (BioGRID) [PMID 22087225]; DERL1 (IntAct/BioGRID) [PMID 32296183]; DEUP1 (IntAct/BioGRID) [PMID 32296183]; DHPS (IntAct/BioGRID) [PMID 32296183]; DMC1 (IntAct/BioGRID) [PMID 32296183]; DMWD (IntAct) [PMID 32814053]; DNAJC9 (BioGRID) [PMID 29121065]; DNPEP (IntAct/BioGRID) [PMID 25416956, 29892012, 32296183]; DOCK9 (BioGRID) [PMID 22889411]; DPF2 (IntAct/BioGRID) [PMID 25416956].
LNX1 interacts with DRAP1 (IntAct/BioGRID) [PMID 32296183]; DRG1 (IntAct/BioGRID) [PMID 32296183]; DSCAM (IntAct) [PMID 35914814]; DTX2 (IntAct/BioGRID) [PMID 32296183]; DUSP14 (BioGRID) [PMID 29121065]; DUSP29 (IntAct/BioGRID) [PMID 32296183]; DVL3 (IntAct/BioGRID/HPRD) [PMID 16189514, 29892012]; DYDC1 (IntAct/BioGRID) [PMID 32296183]; DYNLRB1 (BioGRID) [PMID 29121065]; DYNLT1 (IntAct/BioGRID) [PMID 32296183]; DZIP3 (BioGRID) [PMID 29121065]; E4F1 (IntAct) [PMID 21666599]; EBF4 (BioGRID) [PMID 22087225]; EDC3 (IntAct/BioGRID) [PMID 32296183]; EEF2KMT (IntAct/BioGRID) [PMID 32296183]; EFEMP2 (IntAct/BioGRID) [PMID 32296183]; EFHC2 (IntAct/BioGRID) [PMID 32296183]; EGLN3 (IntAct/BioGRID) [PMID 32296183]; EHMT2 (IntAct/BioGRID/HPRD) [PMID 16189514]; EIF1AD (IntAct/BioGRID) [PMID 32296183]; EIF3H (BioGRID) [PMID 29121065]; EIF4A3 (IntAct/BioGRID) [PMID 32296183]; EIF4H (IntAct/BioGRID) [PMID 25416956, 31515488]; ELOC (BioGRID) [PMID 29121065]; ELP1 (BioGRID) [PMID 29121065].
LNX1 interacts with ENOX1 (IntAct/BioGRID/HPRD) [PMID 16189514, 32296183]; ENOX2 (BioGRID) [PMID 32296183]; EPHA4 (IntAct) [PMID 31413325]; EPHA7 (BioGRID) [PMID 29121065]; EPHB3 (BioGRID) [PMID 22087225]; EPM2AIP1 (IntAct/BioGRID) [PMID 32296183]; ERC1 (BioGRID) [PMID 29121065]; ERC2 (BioGRID) [PMID 29121065]; EVI5L (IntAct/BioGRID) [PMID 32296183]; EXOC8 (BioGRID) [PMID 22889411]; EXOSC1 (IntAct/BioGRID) [PMID 32296183]; EXOSC4 (IntAct/BioGRID) [PMID 32296183]; EXOSC8 (IntAct/BioGRID) [PMID 32296183]; FAM118A (IntAct/BioGRID) [PMID 25416956, 29892012]; FAM124A (IntAct/BioGRID) [PMID 25416956]; FAM90A1 (IntAct/BioGRID) [PMID 32296183]; FAM9B (IntAct/BioGRID) [PMID 25416956]; FASN (IntAct/BioGRID) [PMID 32296183]; FBP1 (IntAct/BioGRID/HPRD) [PMID 16189514]; FBXL12 (IntAct/BioGRID) [PMID 25416956]; FBXO11 (BioGRID) [PMID 29121065]; FHL3 (IntAct/BioGRID/HPRD) [PMID 16189514, 29892012]; FLOT1 (BioGRID) [PMID 29121065]; FLOT2 (BioGRID) [PMID 29121065]; FOXP2 (IntAct/BioGRID) [PMID 32296183].
LNX1 interacts with FSBP (IntAct/BioGRID) [PMID 16189514, 29892012, 32296183]; FSD2 (IntAct/BioGRID) [PMID 32296183]; FXR1 (IntAct/BioGRID) [PMID 32296183]; GAS2L2 (BioGRID) [PMID 22889411]; GDI1 (IntAct/BioGRID) [PMID 25416956, 25910212]; GFAP (IntAct) [PMID 32814053]; GIPR (BioGRID) [PMID 22889411]; GJD2 (BioGRID) [PMID 30295974]; GJD4 (BioGRID) [PMID 22889411]; GLRX3 (IntAct/BioGRID) [PMID 32296183]; GMCL1 (IntAct/BioGRID) [PMID 32296183]; GMNN (IntAct/BioGRID) [PMID 32296183]; GNPDA1 (HPRD) [PMID 16189514]; GOLPH3L (IntAct/BioGRID) [PMID 25416956]; GPKOW (IntAct/BioGRID) [PMID 32296183]; GPR142 (BioGRID) [PMID 22889411]; GRAP2 (IntAct/BioGRID) [PMID 27107012]; GRB2 (IntAct/BioGRID) [PMID 25416956, 29892012]; GRIN1 (BioGRID) [PMID 22889411]; GRIPAP1 (IntAct/BioGRID) [PMID 32296183]; GRWD1 (BioGRID) [PMID 29121065]; GTF2E2 (BioGRID) [PMID 29121065]; GUCD1 (IntAct/BioGRID) [PMID 32296183]; HDX (IntAct/BioGRID) [PMID 32296183]; HEXB (IntAct) [PMID 32814053].
LNX1 interacts with HEXIM2 (IntAct/BioGRID) [PMID 32296183]; HIP1 (IntAct/BioGRID) [PMID 32296183]; HMBOX1 (IntAct/BioGRID) [PMID 25416956]; HMG20A (IntAct/BioGRID) [PMID 32296183]; HMGXB4 (HPRD) [PMID 11922143]; HNRNPF (IntAct/BioGRID) [PMID 32296183]; HNRNPH1 (IntAct/BioGRID) [PMID 32296183]; HOMER3 (IntAct/BioGRID) [PMID 32296183]; HOMEZ (IntAct/BioGRID) [PMID 25416956, 29892012, 32296183]; HOOK2 (IntAct/BioGRID) [PMID 32296183]; HOXA1 (IntAct/BioGRID) [PMID 32296183]; HSBP1 (IntAct/BioGRID) [PMID 25416956, 29892012, 32296183]; HSF2BP (IntAct/BioGRID) [PMID 32296183]; HSP90AA1 (BioGRID) [PMID 22939624]; HSP90AB1 (IntAct) [PMID 22939624]; HTR2B (BioGRID) [PMID 22889411]; HTT (IntAct) [PMID 32814053]; HUNK (BioGRID) [PMID 22889411]; IARS1 (BioGRID) [PMID 29121065]; IGSF5 (BioGRID/HPRD) [PMID 16832352]; IHO1 (IntAct/BioGRID) [PMID 32296183]; IKZF3 (IntAct/BioGRID) [PMID 32296183]; IL16 (IntAct/BioGRID) [PMID 32296183]; IL3RA (IntAct/BioGRID) [PMID 21988832]; ILF3 (BioGRID) [PMID 22889411].
LNX1 interacts with INKA2 (BioGRID) [PMID 22087225]; INO80E (IntAct/BioGRID) [PMID 32296183]; INPP5K (IntAct) [PMID 16002321]; INSC (BioGRID) [PMID 22889411]; IP6K3 (IntAct/BioGRID) [PMID 32296183]; IQGAP1 (BioGRID) [PMID 29121065]; ISCU (IntAct/BioGRID) [PMID 25416956]; JAK2 (BioGRID) [PMID 30634502]; JAK3 (IntAct/BioGRID) [PMID 25814554]; JOSD1 (BioGRID) [PMID 22889411]; JPH3 (IntAct) [PMID 32814053]; KALRN (BioGRID) [PMID 22889411]; KATNAL2 (IntAct/BioGRID) [PMID 32296183]; KCNA4 (BioGRID) [PMID 22087225, 22889411]; KCTD1 (IntAct/BioGRID) [PMID 25416956, 29892012, 32296183]; KCTD13 (IntAct/BioGRID/HPRD) [PMID 16189514, 29892012, 32296183]; KCTD17 (IntAct/BioGRID/HPRD) [PMID 16189514, 29892012]; KCTD6 (IntAct/BioGRID) [PMID 25416956, 29892012]; KCTD7 (IntAct/BioGRID) [PMID 32296183]; KCTD9 (IntAct/BioGRID) [PMID 32296183]; KHDRBS2 (IntAct/BioGRID) [PMID 32296183]; KHDRBS3 (IntAct/BioGRID) [PMID 16189514, 29892012]; KIAA1328 (IntAct/BioGRID) [PMID 32296183]; KIF14 (BioGRID) [PMID 29121065]; KIF24 (IntAct/BioGRID) [PMID 32296183].
LNX1 interacts with KIF7 (BioGRID) [PMID 29121065]; KIFC3 (IntAct/BioGRID) [PMID 32296183]; KLHL11 (BioGRID) [PMID 29121065]; KLHL12 (IntAct/BioGRID/HPRD) [PMID 16189514, 32296183]; KPNA1 (BioGRID) [PMID 29121065]; KPRP (IntAct/BioGRID) [PMID 32296183]; KRT15 (IntAct/BioGRID/HPRD) [PMID 16189514, 29892012, 32296183]; KRT16 (IntAct/BioGRID) [PMID 32296183]; KRTAP1-1 (IntAct/BioGRID) [PMID 32296183]; KRTAP10-8 (IntAct/BioGRID) [PMID 32296183]; KRTAP12-3 (IntAct/BioGRID) [PMID 32296183]; KRTAP13-3 (IntAct/BioGRID) [PMID 32296183]; KRTAP2-3 (BioGRID) [PMID 32296183]; KRTAP2-4 (IntAct/BioGRID) [PMID 32296183]; KRTAP4-12 (IntAct/BioGRID/HPRD) [PMID 16189514, 29892012]; KRTAP4-2 (IntAct/BioGRID) [PMID 25416956, 29892012, 32296183]; KRTAP5-9 (IntAct/BioGRID) [PMID 32296183]; KRTAP6-3 (BioGRID) [PMID 32296183]; KRTAP9-2 (IntAct/BioGRID) [PMID 25416956]; KRTAP9-3 (IntAct/BioGRID) [PMID 32296183]; KRTAP9-8 (IntAct/BioGRID) [PMID 32296183]; KXD1 (IntAct/BioGRID/HPRD) [PMID 16189514, 32296183]; LARS1 (BioGRID) [PMID 29121065]; LCLAT1 (IntAct/BioGRID) [PMID 25416956]; LCP2 (IntAct/BioGRID) [PMID 32296183].
LNX1 interacts with LDB2 (IntAct/BioGRID) [PMID 32296183]; LDOC1 (IntAct/BioGRID/HPRD) [PMID 16189514, 29892012, 30634502]; LEPROTL1 (IntAct/BioGRID) [PMID 32296183]; LGALS14 (IntAct/BioGRID) [PMID 25416956]; LGR6 (BioGRID) [PMID 22889411]; LHX2 (IntAct/BioGRID) [PMID 32296183]; LMAN2 (BioGRID) [PMID 29121065]; LNX2 (BioGRID) [PMID 22889411]; LONRF1 (IntAct/BioGRID) [PMID 32296183]; LRFN4 (IntAct/BioGRID) [PMID 28514442]; LRRC3B (BioGRID) [PMID 22889411]; LRRC73 (IntAct/BioGRID) [PMID 32296183]; LSM2 (IntAct/BioGRID) [PMID 25416956]; LUZP4 (IntAct/BioGRID) [PMID 32296183]; LZTS1 (IntAct/BioGRID) [PMID 32296183]; MAD1L1 (IntAct/BioGRID) [PMID 32296183]; MAGEA11 (IntAct/BioGRID/HPRD) [PMID 16189514]; MAGEB18 (IntAct/BioGRID/HPRD) [PMID 16189514, 20864041, 25416956, 29892012, 32296183]; MAPK9 (IntAct/BioGRID) [PMID 25416956, 29892012, 32296183]; MAPRE2 (IntAct/BioGRID) [PMID 32296183]; MARS1 (BioGRID) [PMID 29121065]; MDM2 (BioGRID) [PMID 31533005]; MED7 (BioGRID) [PMID 29121065]; MEMO1 (IntAct/BioGRID) [PMID 25416956, 32296183]; MEOX2 (BioGRID) [PMID 32296183].
LNX1 interacts with METTL21A (IntAct/BioGRID) [PMID 25416956, 29892012]; MID1 (BioGRID) [PMID 29121065]; MID2 (IntAct/BioGRID) [PMID 29121065, 30886144, 32296183]; MLX (IntAct/BioGRID) [PMID 32296183]; MRFAP1L1 (IntAct/BioGRID) [PMID 25416956, 29892012, 32296183]; MRPL4 (BioGRID) [PMID 29121065]; MRPS24 (BioGRID) [PMID 22087225]; MRPS6 (IntAct/BioGRID) [PMID 32296183]; MSANTD4 (IntAct/BioGRID) [PMID 32296183]; MSC (IntAct/BioGRID) [PMID 32296183]; MTMR9 (IntAct/BioGRID) [PMID 25416956, 29892012, 31515488]; MTUS2 (IntAct/BioGRID) [PMID 25416956, 29892012, 32296183]; MUSTN1 (BioGRID) [PMID 22087225]; MVB12B (IntAct/BioGRID) [PMID 25416956]; MYCBP2 (BioGRID) [PMID 29121065]; MYEF2 (IntAct/BioGRID) [PMID 32296183]; MYH9 (BioGRID) [PMID 29121065]; NAB2 (IntAct/BioGRID) [PMID 32296183]; NACA4P (BioGRID) [PMID 23718855]; NADK (IntAct/BioGRID/HPRD) [PMID 16189514, 29892012, 32296183]; NAGK (IntAct/BioGRID/HPRD) [PMID 16189514, 29892012, 32296183]; NBPF19 (BioGRID) [PMID 32296183]; NCK2 (IntAct/BioGRID) [PMID 25416956]; NDC80 (IntAct/BioGRID) [PMID 32296183]; NDEL1 (BioGRID) [PMID 29121065].
LNX1 interacts with NDOR1 (IntAct/BioGRID) [PMID 32296183]; NDUFAB1 (IntAct/BioGRID) [PMID 32296183]; NDUFV2 (IntAct) [PMID 32814053]; NECAB1 (IntAct/BioGRID) [PMID 32296183]; NECAB2 (IntAct/BioGRID/HPRD) [PMID 16189514, 21516116, 25416956, 29892012, 32296183]; NEK6 (IntAct/BioGRID) [PMID 25416956]; NF2 (IntAct) [PMID 32814053]; NKD2 (BioGRID) [PMID 22087225]; NME1 (IntAct/BioGRID) [PMID 32296183]; NME7 (IntAct/BioGRID) [PMID 21516116, 25416956, 29892012, 32296183]; NMNAT1 (BioGRID) [PMID 29121065]; NOTCH2NLA (IntAct/BioGRID) [PMID 25416956, 29892012, 32296183]; NOTCH2NLC (IntAct) [PMID 32296183]; NRCAM (BioGRID) [PMID 22889411]; NUDT14 (IntAct/BioGRID) [PMID 25416956, 32296183]; NUMB (IntAct/BioGRID/HPRD) [PMID 11782429, 14990566, 16002321, 29121065]; NUMBL (BioGRID) [PMID 29121065]; NUP37 (BioGRID) [PMID 22889411]; NUP62 (IntAct/BioGRID) [PMID 32296183]; NXF2 (IntAct/BioGRID) [PMID 28514442]; NXF2B (IntAct/BioGRID) [PMID 28514442]; NXT2 (IntAct/BioGRID) [PMID 25416956]; ODAD1 (IntAct/BioGRID) [PMID 25416956]; ORMDL1 (IntAct/BioGRID) [PMID 32296183]; ORMDL3 (BioGRID) [PMID 22889411].
LNX1 interacts with OSBP2 (IntAct/BioGRID) [PMID 25416956, 32296183]; OSBPL3 (IntAct/BioGRID) [PMID 32296183]; OSGIN1 (IntAct/BioGRID) [PMID 25416956, 32296183]; PAFAH1B1 (BioGRID) [PMID 36192543]; PAFAH1B3 (IntAct/BioGRID/HPRD) [PMID 16189514, 29892012, 32296183]; PAICS (IntAct/BioGRID/HPRD) [PMID 16189514, 32296183]; PAK5 (IntAct/BioGRID) [PMID 32296183]; PAK6 (BioGRID) [PMID 22087225]; PBK (BioGRID) [PMID 22087225, 22889411]; PBLD (IntAct/BioGRID) [PMID 25416956]; PCBD1 (IntAct/BioGRID/HPRD) [PMID 16189514, 25416956, 32296183]; PCM1 (BioGRID) [PMID 29121065]; PDE3B (IntAct/BioGRID) [PMID 32296183]; PDZRN3 (BioGRID) [PMID 22889411]; PDZRN4 (BioGRID) [PMID 22889411]; PEX1 (BioGRID) [PMID 29121065]; PEX6 (BioGRID) [PMID 29121065]; PFDN5 (IntAct/BioGRID) [PMID 32296183]; PIGR (BioGRID) [PMID 29121065]; PKDREJ (BioGRID) [PMID 22889411]; PKM (IntAct/BioGRID) [PMID 25416956]; PKP1 (BioGRID) [PMID 29121065]; PKP4 (BioGRID) [PMID 22889411]; PLEK (BioGRID) [PMID 29121065]; PLEKHA2 (IntAct/BioGRID) [PMID 32296183].
LNX1 interacts with PLEKHG5 (BioGRID) [PMID 22087225]; PNMA1 (IntAct/BioGRID) [PMID 27107012, 32296183]; PNMA3 (IntAct/BioGRID) [PMID 32296183]; PNMA5 (IntAct/BioGRID) [PMID 32296183]; PNMT (IntAct/BioGRID) [PMID 32296183]; POMGNT1 (IntAct/BioGRID) [PMID 25416956, 29892012]; POU6F2 (IntAct/BioGRID) [PMID 32296183]; PPFIA1 (BioGRID) [PMID 29121065]; PPFIA3 (BioGRID) [PMID 29121065]; PPIA (IntAct/BioGRID) [PMID 25416956]; PPID (BioGRID) [PMID 22087225]; PPIH (IntAct/BioGRID) [PMID 32296183]; PPP1CA (BioGRID) [PMID 29121065]; PPP1R13B (IntAct/BioGRID) [PMID 32296183]; PPP2CA (BioGRID) [PMID 29121065]; PPP2R1A (BioGRID) [PMID 29121065]; PQBP1 (BioGRID) [PMID 22889411]; PRDM14 (IntAct/BioGRID) [PMID 32296183]; PRKAR1B (IntAct/BioGRID) [PMID 32296183]; PRKCA (BioGRID) [PMID 22087225]; PRKDC (BioGRID) [PMID 29121065]; PRKN (IntAct) [PMID 32814053]; PRKRA (IntAct/BioGRID) [PMID 32296183]; PRMT5 (IntAct/BioGRID) [PMID 32296183]; PRPH (IntAct/BioGRID) [PMID 23718855, 32296183, 32814053].
LNX1 interacts with PRR13 (IntAct/BioGRID) [PMID 21516116, 25416956]; PRTFDC1 (IntAct/BioGRID) [PMID 32296183]; PSMC1 (IntAct/BioGRID) [PMID 32296183]; PSME2 (IntAct/BioGRID) [PMID 32296183]; PSME3 (IntAct/BioGRID) [PMID 32296183]; PSMF1 (IntAct/BioGRID) [PMID 32296183]; PTGIR (BioGRID) [PMID 22889411]; PTGR3 (BioGRID) [PMID 22087225]; PTPN11 (IntAct/BioGRID) [PMID 25814554]; PTS (IntAct/BioGRID) [PMID 25416956]; PURB (IntAct/BioGRID) [PMID 32296183]; QARS1 (IntAct/BioGRID) [PMID 32296183]; RAB33A (IntAct/BioGRID) [PMID 32296183]; RABAC1 (IntAct/BioGRID/HPRD) [PMID 16189514, 22087225]; RABIF (IntAct/BioGRID) [PMID 32296183]; RAD51 (BioGRID) [PMID 29121065]; RAD51D (IntAct/BioGRID) [PMID 25416956, 25910212]; RAD54B (IntAct/BioGRID/HPRD) [PMID 16189514, 32296183]; RALY (IntAct/BioGRID) [PMID 32296183]; RASL11B (BioGRID) [PMID 22087225]; RBAK (IntAct/BioGRID) [PMID 32296183]; RBCK1 (IntAct/BioGRID) [PMID 32296183]; RBM12B (BioGRID) [PMID 29121065]; RBM20 (IntAct/BioGRID) [PMID 32296183]; RBM28 (IntAct/BioGRID) [PMID 30021884].
LNX1 interacts with RBMX (IntAct/BioGRID/HPRD) [PMID 16189514, 32296183]; RBMY1A1 (IntAct/BioGRID) [PMID 25416956, 29892012]; RBMY1F (IntAct/BioGRID) [PMID 32296183]; RBMY1J (IntAct/BioGRID) [PMID 32296183]; REEP6 (IntAct/BioGRID) [PMID 32296183]; REL (IntAct) [PMID 30886144]; RET (BioGRID) [PMID 29121065]; RFPL3 (IntAct/BioGRID) [PMID 25416956]; RGS20 (IntAct/BioGRID) [PMID 32296183]; RHOC (BioGRID) [PMID 19701800, 36192543]; RIOX2 (IntAct/BioGRID) [PMID 32296183]; RNF11 (IntAct) [PMID 32814053]; ROBO3 (BioGRID) [PMID 25416956]; ROPN1 (IntAct/BioGRID) [PMID 25416956, 29892012, 31515488]; RPIA (IntAct/BioGRID/HPRD) [PMID 16189514, 29892012, 32296183]; RPL36AL (BioGRID) [PMID 29121065]; RPL4 (BioGRID) [PMID 29121065]; RPS27L (BioGRID) [PMID 29121065]; RPS6KA1 (BioGRID) [PMID 30726710]; RUFY4 (IntAct/BioGRID) [PMID 25416956, 32296183]; RUNDC3A (IntAct/BioGRID) [PMID 32296183]; RUVBL2 (IntAct/BioGRID) [PMID 25416956, 32296183]; S100A3 (IntAct/BioGRID) [PMID 32296183]; S100B (IntAct/BioGRID) [PMID 32296183]; SAPCD1 (BioGRID) [PMID 22087225].
LNX1 interacts with SAT1 (IntAct/BioGRID/HPRD) [PMID 16189514, 25416956, 29892012, 32296183]; SCLT1 (BioGRID) [PMID 22087225]; SCML1 (IntAct/BioGRID) [PMID 32296183]; SCML2 (IntAct/BioGRID) [PMID 32296183]; SCNM1 (IntAct/BioGRID) [PMID 32296183]; SCRIB (IntAct) [PMID 24550280]; SDK1 (BioGRID) [PMID 22889411]; SEC22B (BioGRID) [PMID 29121065]; SEPTIN1 (IntAct/BioGRID) [PMID 32296183]; SERPINB3 (BioGRID) [PMID 29121065]; SGF29 (IntAct/BioGRID) [PMID 25416956]; SH2D2A (IntAct/BioGRID) [PMID 25814554]; SHFL (IntAct/BioGRID) [PMID 32296183]; SHTN1 (BioGRID) [PMID 22087225, 28981589]; SLC6A15 (BioGRID) [PMID 22889411]; SLC6A5 (BioGRID) [PMID 22889411]; SMC4 (BioGRID) [PMID 29121065]; SNCA (IntAct) [PMID 32814053]; SNCB (BioGRID) [PMID 22087225]; SNRNP25 (IntAct/BioGRID) [PMID 25416956]; SNRPA (IntAct/BioGRID) [PMID 32296183]; SNRPF (IntAct/BioGRID) [PMID 25416956]; SNW1 (BioGRID) [PMID 16002321]; SOCS6 (IntAct/BioGRID) [PMID 25814554]; SP4 (IntAct/BioGRID) [PMID 32296183].
LNX1 interacts with SPG21 (IntAct/BioGRID) [PMID 32296183]; SPHKAP (BioGRID) [PMID 16324299]; SPRED1 (IntAct) [PMID 32814053]; SRC (IntAct/BioGRID) [PMID 17936276]; SRSF1 (IntAct/BioGRID/HPRD) [PMID 16189514, 29892012, 31515488]; SRSF3 (IntAct/BioGRID) [PMID 32296183]; SSNA1 (IntAct/BioGRID) [PMID 25416956, 29892012, 32296183]; SSTR3 (BioGRID) [PMID 22889411]; STAC2 (IntAct/BioGRID) [PMID 25416956]; STRN (BioGRID) [PMID 22889411]; STX5 (BioGRID) [PMID 22087225]; SUV39H1 (IntAct/BioGRID) [PMID 23455924]; SUV39H2 (IntAct/BioGRID) [PMID 23455924]; SYCE1L (BioGRID) [PMID 32296183]; SYNGAP1 (BioGRID) [PMID 29121065]; SYTL2 (IntAct/BioGRID) [PMID 32296183]; TACO1 (IntAct/BioGRID) [PMID 32296183]; TARDBP (IntAct) [PMID 32814053]; TAX1BP1 (IntAct/BioGRID) [PMID 32296183]; TBC1D1 (IntAct/BioGRID) [PMID 32296183]; TBCEL (IntAct/BioGRID) [PMID 25416956]; TCF12 (IntAct/BioGRID) [PMID 32296183]; TCF4 (IntAct) [PMID 30886144]; TCL1A (IntAct/BioGRID) [PMID 32296183]; TDO2 (IntAct/BioGRID) [PMID 32296183].
LNX1 interacts with TEKT4 (IntAct/BioGRID) [PMID 32296183]; TGM7 (IntAct/BioGRID) [PMID 32296183]; THAP1 (IntAct/BioGRID) [PMID 32296183]; THAP7 (IntAct/BioGRID) [PMID 25416956]; THG1L (IntAct/BioGRID) [PMID 32296183]; TIFA (IntAct/BioGRID/HPRD) [PMID 16189514, 29892012]; TMED10 (BioGRID) [PMID 29121065]; TMED2 (BioGRID) [PMID 29121065]; TMED4 (BioGRID) [PMID 29121065]; TMED5 (BioGRID) [PMID 29121065]; TMED9 (BioGRID) [PMID 29121065]; TMEM14C (BioGRID) [PMID 22087225]; TMEM239 (IntAct/BioGRID) [PMID 32296183]; TNFAIP1 (IntAct/BioGRID) [PMID 32296183]; TNFAIP3 (IntAct/BioGRID) [PMID 32296183]; TNFRSF18 (BioGRID) [PMID 22889411]; TP53 (BioGRID) [PMID 31533005]; TPM4 (IntAct/BioGRID) [PMID 25416956]; TRAF1 (IntAct/BioGRID) [PMID 27107012, 32296183]; TRAF2 (IntAct/BioGRID/HPRD) [PMID 16189514, 29892012, 32296183]; TRAF3 (IntAct/BioGRID) [PMID 32296183]; TRAF4 (IntAct/BioGRID) [PMID 29121065, 32296183]; TRAF5 (IntAct/BioGRID) [PMID 32296183]; TRAF6 (IntAct/BioGRID) [PMID 32296183]; TRIM10 (IntAct/BioGRID) [PMID 32296183].
LNX1 interacts with TRIM14 (IntAct/BioGRID) [PMID 32296183]; TRIM21 (IntAct/BioGRID) [PMID 32296183]; TRIM23 (IntAct/BioGRID/HPRD) [PMID 16189514, 29892012, 31515488]; TRIM27 (IntAct/BioGRID) [PMID 29121065, 32296183]; TRIM3 (IntAct/BioGRID) [PMID 32296183]; TRIM39 (IntAct/BioGRID) [PMID 25416956, 32296183]; TRIM42 (IntAct/BioGRID) [PMID 32296183]; TRIM50 (IntAct/BioGRID) [PMID 32296183]; TRIM54 (IntAct/BioGRID) [PMID 25416956, 29892012, 32296183]; TRIM60 (IntAct/BioGRID) [PMID 32296183]; TRIM68 (IntAct/BioGRID) [PMID 32296183]; TRIM8 (IntAct/BioGRID) [PMID 32296183]; TRIP13 (IntAct/BioGRID/HPRD) [PMID 16189514, 25416956, 29892012, 32296183]; TRIP6 (IntAct/BioGRID) [PMID 32296183]; TRMT12 (IntAct/BioGRID) [PMID 25416956]; TSC1 (IntAct) [PMID 32814053]; TSC2 (BioGRID) [PMID 22889411]; TSC22D4 (IntAct/BioGRID/HPRD) [PMID 16189514]; TSG101 (IntAct/BioGRID) [PMID 32296183]; TSN (IntAct/BioGRID) [PMID 32296183]; TSPYL2 (IntAct/BioGRID) [PMID 32296183]; TSSK3 (IntAct/BioGRID) [PMID 25416956, 29892012, 32296183]; TYK2 (BioGRID) [PMID 22087225]; TYRO3 (BioGRID) [PMID 22889411]; UBASH3A (IntAct/BioGRID) [PMID 32296183].
LNX1 interacts with UBE2D2 (BioGRID) [PMID 11782429, 14990566, 22889411]; UBE2D4 (IntAct/BioGRID) [PMID 32296183]; UBE2Z (IntAct) [PMID 19549727]; UBP1 (IntAct/BioGRID) [PMID 32296183]; ULK2 (IntAct/BioGRID) [PMID 21988832]; UPP2 (IntAct/BioGRID) [PMID 32296183]; USP54 (IntAct/BioGRID) [PMID 32296183]; USP9X (BioGRID) [PMID 29121065]; VASN (IntAct/BioGRID) [PMID 32296183]; VCP (IntAct/BioGRID) [PMID 25416956, 29892012, 32296183]; VMAC (IntAct/BioGRID) [PMID 32296183]; VPS37B (IntAct/BioGRID) [PMID 32296183]; VPS52 (IntAct/BioGRID) [PMID 32296183]; VRK2 (BioGRID) [PMID 22889411]; WAC (BioGRID) [PMID 22087225]; WDR25 (IntAct/BioGRID) [PMID 32296183]; WNT8A (BioGRID) [PMID 22889411]; WWP1 (BioGRID) [PMID 22087225]; YWHAZ (IntAct/BioGRID) [PMID 32296183]; ZBED1 (IntAct/BioGRID) [PMID 32296183]; ZBTB2 (IntAct/BioGRID) [PMID 32296183]; ZBTB24 (IntAct/BioGRID) [PMID 32296183]; ZBTB26 (IntAct/BioGRID) [PMID 32296183]; ZBTB43 (IntAct/BioGRID/HPRD) [PMID 16189514, 29892012, 32296183]; ZBTB8A (IntAct/BioGRID) [PMID 16189514, 29892012].
LNX1 interacts with ZBTB8B (HPRD) [PMID 16189514]; ZCCHC10 (IntAct/BioGRID) [PMID 25416956]; ZCRB1 (BioGRID) [PMID 29121065]; ZFP64 (IntAct/BioGRID) [PMID 25416956, 29892012]; ZGPAT (IntAct/BioGRID) [PMID 32296183]; ZKSCAN8 (BioGRID) [PMID 29121065]; ZNF148 (IntAct/BioGRID) [PMID 32296183]; ZNF213 (IntAct/BioGRID) [PMID 32296183]; ZNF24 (BioGRID) [PMID 29121065]; ZNF263 (IntAct/BioGRID) [PMID 32296183]; ZNF346 (IntAct/BioGRID) [PMID 32296183]; ZNF426 (IntAct/BioGRID) [PMID 32296183]; ZNF446 (IntAct/BioGRID) [PMID 32296183]; ZNF552 (IntAct/BioGRID) [PMID 32296183]; ZNF581 (IntAct/BioGRID) [PMID 25416956, 32296183]; ZNF593 (IntAct/BioGRID) [PMID 25416956]; ZNF655 (IntAct/BioGRID) [PMID 32296183]; ZRANB1 (IntAct/BioGRID) [PMID 32296183].